# combined D-2- and L-2-hydroxyglutaric aciduria

Organism: Homo sapiens
Source: Alliance of Genome Resources disease annotations
Evidence codes: IAGP association of genotype and phenotype; IEA electronic annotation

A 2-hydroxyglutaric aciduria characterized by neonatal-onset encephalopathy with severe hypotonia, intractable seizures, respiratory distress, and lack of psychomotor development resulting in early death that has material basis in homozygous or compound heterozygous mutation in the SLC25A1 gene on chromosome 22q11.21.

Associated genes (1):
- SLC25A1 (solute carrier family 25 member 1): implicated, IAGP | implicated via orthology, IEA based on sea (Dme)

Identifier: DOID:0111619
Synonyms: combined D-2-hydroxyglutaric acidemia and L-2-hydroxyglutaric acidemia; combined D-2-hydroxyglutaric aciduria and L-2-hydroxyglutaric aciduria; combined D,L-2-hydroxyglutaric aciduria; D2L2AD; D,L-2-HGA; D,L-2-hydroxyglutaric acidemia
Parent terms: is a 2-hydroxyglutaric aciduria; is a autosomal recessive disease
